LINC02119
Homo sapiens, Enrichr library lncHUB lncRNA Co-Expression

Set type: genes whose expression correlates most with the named gene across public RNA-seq samples
Resource: https://amp.pharm.mssm.edu/lnchub/

Genes (100):
- ABL2 (ABL proto-oncogene 2, non-receptor tyrosine kinase)
- HMCN1 (hemicentin 1)
- SOX5 (SRY-box transcription factor 5)
- HAPLN1 (hyaluronan and proteoglycan link protein 1)
- MIMS1 (mitochondrial inner membrane structural 1)
- RXRG (retinoid X receptor gamma)
- FMN1 (formin 1)
- RGSL1 (regulator of G protein signaling like 1)
- SLC35B4 (solute carrier family 35 member B4)
- EXTL1 (exostosin like glycosyltransferase 1)
- TRAF1 (TNF receptor associated factor 1)
- CALU (calumenin)
- ENTHD1 (ENTH domain containing 1)
- MCAM (melanoma cell adhesion molecule)
- CSPG4 (chondroitin sulfate proteoglycan 4)
- PPT2-EGFL8 (PPT2-EGFL8 readthrough (NMD candidate))
- ZNF648 (zinc finger protein 648)
- NKAP (NFKB activating protein)
- GJB1 (gap junction protein beta 1)
- AP1S2 (adaptor related protein complex 1 subunit sigma 2)
- SHC4 (SHC adaptor protein 4)
- CHCHD6 (coiled-coil-helix-coiled-coil-helix domain containing 6)
- FBXO7 (F-box protein 7)
- MYL10 (myosin light chain 10)
- MAGEC2 (MAGE family member C2)
- POLR1B (RNA polymerase I subunit B)
- ITIH6 (inter-alpha-trypsin inhibitor heavy chain family member 6)
- S100B (S100 calcium binding protein B)
- SNCA (synuclein alpha)
- LBX2 (ladybird homeobox 2)
- FARP2 (FERM, ARH/RhoGEF and pleckstrin domain protein 2)
- ALG8 (ALG8 alpha-1,3-glucosyltransferase)
- SOX10 (SRY-box transcription factor 10)
- LZTS1 (leucine zipper tumor suppressor 1)
- PLOD3 (procollagen-lysine,2-oxoglutarate 5-dioxygenase 3)
- GDNF (glial cell derived neurotrophic factor)
- DYNC2H1 (dynein cytoplasmic 2 heavy chain 1)
- PHACTR1 (phosphatase and actin regulator 1)
- MAGEB18 (MAGE family member B18)
- TRIB2 (tribbles pseudokinase 2)
- BFSP1 (beaded filament structural protein 1)
- MOK (MOK protein kinase)
- SLC25A13 (solute carrier family 25 member 13)
- TRPV2 (transient receptor potential cation channel subfamily V member 2)
- PMEL (premelanosome protein)
- IGSF8 (immunoglobulin superfamily member 8)
- CDK2 (cyclin dependent kinase 2)
- C10orf90 (chromosome 10 open reading frame 90)
- POLR3G (RNA polymerase III subunit G)
- PRAME (PRAME nuclear receptor transcriptional regulator)
- INSC (INSC spindle orientation adaptor protein)
- ASB9 (ankyrin repeat and SOCS box containing 9)
- BMP8B (bone morphogenetic protein 8b)
- C1QTNF3 (C1q and TNF related 3)
- ZNF280A (zinc finger protein 280A)
- CDH19 (cadherin 19)
- NARS2 (asparaginyl-tRNA synthetase 2, mitochondrial)
- ITGB3 (integrin subunit beta 3)
- OR5AK2 (olfactory receptor family 5 subfamily AK member 2)
- ITGA10 (integrin subunit alpha 10)
- CHST11 (carbohydrate sulfotransferase 11)
- SLC20A1 (solute carrier family 20 member 1)
- PPT2 (palmitoyl-protein thioesterase 2)
- ST3GAL6 (ST3 beta-galactoside alpha-2,3-sialyltransferase 6)
- EFCAB9 (EF-hand calcium binding domain 9)
- OPN1SW (opsin 1, short wave sensitive)
- MIA (MIA SH3 domain containing)
- COL19A1 (collagen type XIX alpha 1 chain)
- PFKFB4 (6-phosphofructo-2-kinase/fructose-2,6-biphosphatase 4)
- MELTF (melanotransferrin)
- MIA-RAB4B (MIA-RAB4B readthrough (NMD candidate))
- HTR3B (5-hydroxytryptamine receptor 3B)
- SRPX (sushi repeat containing protein X-linked)
- INPP5F (inositol polyphosphate-5-phosphatase F)
- UCN2 (urocortin 2)
- SH3TC2 (SH3 domain and tetratricopeptide repeats 2)
- ARHGEF11 (Rho guanine nucleotide exchange factor 11)
- SRGAP2 (SLIT-ROBO Rho GTPase activating protein 2)
- GNS (glucosamine (N-acetyl)-6-sulfatase)
- FAM78B (family with sequence similarity 78 member B)
- FNTB (farnesyltransferase, CAAX box, subunit beta)
- FOXD3 (forkhead box D3)
- SLC24A5 (solute carrier family 24 member 5)
- CNIH3 (cornichon family AMPA receptor auxiliary protein 3)
- LOXL4 (lysyl oxidase like 4)
- LOXL3 (lysyl oxidase like 3)
- RXYLT1 (ribitol xylosyltransferase 1)
- MAD2L1BP (MAD2L1 binding protein)
- ALX1 (ALX homeobox 1)
- BIN3 (bridging integrator 3)
- PLA1A (phospholipase A1 member A)
- SERPINE2 (serpin family E member 2)
- C21orf91 (chromosome 21 open reading frame 91)
- MAGEC1 (MAGE family member C1)
- TNFRSF19 (TNF receptor superfamily member 19)
- B4GALT6 (beta-1,4-galactosyltransferase 6)
- STK10 (serine/threonine kinase 10)
- TRIM51 (tripartite motif-containing 51)
- MITF (melanocyte inducing transcription factor)
- FCRLA (Fc receptor like A)
